# Heinz body anemia

Organism: Rattus norvegicus
Source: Rat Genome Database disease ontology annotations
Evidence codes: ISO sequence orthology

A congenital nonspherocytic hemolytic anemia characterized by nonspherocytic hemolytic anemia of Dacie type I with Heinz bodies seen in erythrocytes after splenectomy that has material basis in heterozygous mutation in the HBA1, HBA2 or HBB genes on chromosome 11p15.4, 16p13.3, and 16p13.3, respectively.

Genes annotated directly (4):
- Hba-a1 (hemoglobin alpha, adult chain 1): ISO from OMIM; ISO from ClinVar PMID:12403490; ISO from CTD PMID:2833478
- Gsr (glutathione-disulfide reductase): treatment, ISO PMID:20692194
- Hbb-b1 (hemoglobin, beta adult major chain): ISO from OMIM; ISO from ClinVar PMID:10846826; ISO PMID:2599881; 1 more
- Hba-a2 (hemoglobin alpha, adult chain 2): ISO from CTD; ISO from OMIM; ISO from ClinVar PMID:11410420

Identifier: DOID:0111363
Synonyms: Heinz Body Anemias; Heinz Body Hemolytic Anemia
Parent terms: is a autosomal dominant disease; is a congenital nonspherocytic hemolytic anemia
